Organism: Homo sapiens
Source: Enrichr library PFOCR Pathways 2023
Set type: genes read from a pathway figure of a published paper
Resource: https://pfocr.wikipathways.org/

Genes (29):
ATM, BNIP3, BTK, CD14, CDK2, CYC1, DAO, DAXX, ECSIT, EGF, FAS, G6PC1, IGF1, IL6, INS, INS2, INSR, KLF2, MAK, MAX, MDM2, MIP, MPI, NLK, PTEN,
SKP2, SMAD4, STAT3, TAB2

Gene list: PMC7716119 F4
Study: PMC7716119
